Gene set: Hematopoietic Stem cell:Blood
Species: Homo sapiens
Database: Enrichr library CellMarker Augmented 2021
Set type: marker genes of a cell type
Resource: http://biocc.hrbmu.edu.cn/CellMarker/

Genes (38):
CXCR4, STAT5B, ENG, BMI1, FLT3, SPIB, GATA2, SLAMF1, PODXL, CD44, ITGA6, STAT5A, KIT, VCAM1, MECOM, ESAM, CD38, CD244, EPOR, A4GALT, CASP3, PROM1, GFI1, CD93, MYB,
ZBTB16, PROM2, KDR, MCL1, CDCP1, CD48, PTPRC, ABCG2, ALDH1A1, SPI1, THY1, PTEN, CD34
